C-5 sterol desaturase activity
Xenopus tropicalis, Gene Ontology annotations

Catalysis of the reaction: 5,7,24(28)-ergostatrienol + O2 + NADPH = 5,7,22,24(28)-ergostatetraenol + 2 H2O + NADP+.

Identifier: GO:0000248
Synonyms: sterol-C5-desaturase activity
Parent terms: is a sterol desaturase activity
Aspect: molecular function
Evidence codes: IBA biological aspect of ancestor

Genes annotated directly (1):
- sc5d (sterol-C5-desaturase): enables, IBA
